microRNA set: UGGAGCU
Species: Homo sapiens
Database: miEAA, miRBase Seed family mature

microRNAs (1):
- hsa-miR-6874-5p
